# RECQL4

Organism: Homo sapiens
Source: miEAA, NPInter mature

microRNAs (13):
- hsa-miR-1249-3p
- hsa-miR-129-2-3p
- hsa-miR-129-5p
- hsa-miR-151a-3p
- hsa-miR-212-5p
- hsa-miR-296-3p
- hsa-miR-3529-5p
- hsa-miR-370-3p
- hsa-miR-379-3p
- hsa-miR-491-3p
- hsa-miR-615-3p
- hsa-miR-7-2-3p
- hsa-miR-744-3p
